Disease: congenital nongoitrous hypothyroidism 9
Species: Rattus norvegicus
Database: Alliance of Genome Resources disease annotations
Description: A congenital hypothyroidism characterized by a small thyroid gland with low free T4 levels and inappropriately normal levels of thyroid-stimulating hormone that has material basis in hemizygous mutation in the IRS4 gene on chromosome Xq22.3.
Identifier: DOID:0111835
Synonyms: CHNG9; IRS4-RELATED CONDITION
Parent terms: is a X-linked recessive disease; is a Congenital Nongoitrous Hypothyroidism
Evidence codes: IEA electronic annotation

Associated genes (1):
- Irs4 (insulin receptor substrate 4): implicated via orthology, IEA based on IRS4 (Hsa)
